# phosphoribosylaminoimidazolecarboxamide formyltransferase activity

Organism: Candida tropicalis MYA-3404
Source: Gene Ontology annotations
Aspect: molecular function
Evidence codes: IEA electronic annotation

Catalysis of the reaction: 10-formyltetrahydrofolate + 5'-phosphoribosyl-5-amino-4-imidazolecarboxamide = tetrahydrofolate + 5'-phosphoribosyl-5-formamido-4-imidazolecarboxamide.

Genes annotated directly (1):
- ADE17 (bifunctional phosphoribosylaminoimidazolecarboxamide formyltransferase/IMP cyclohydrolase): enables, IEA

Identifier: GO:0004643
Parent terms: is a hydroxymethyl-, formyl- and related transferase activity
